Set: Human papillomavirus type 27 early protein (gene: E2)
Species: Homo sapiens
Database: Enrichr library Virus-Host PPI P-HIPSTer 2020
Set type: human proteins that interact, or are predicted to interact, with a virus or viral protein
Resource: http://phipster.org/

Genes (104):
FXR2, SUMO2, RPS20, SF3B6, BRDT, TTN, ITGA4, CELF1, GRB2, BRCA1, DAAM1, SYVN1, FASLG, RPL24, EGFR, FN1, USP5, ACYP2, MEX3C, FBXO11, HNRNPR, TIAL1, TDRKH, ARHGEF4, LILRB1,
SBDS, NUCLEOLIN, B2M, ELAVL1, YWHAH, DTX3, VCP, STAT1, SRSF1, RBM38, SYNCRIP, CELF5, PTBP1, TARS1, DOT1L, EP300, NPM1, ENAH, YWHAB, SRPK2, PFAS, CD8A, HNRNPA3, TRNAU1AP, PTBP2,
SRC, YWHAQ, RBM27, YWHAZ, PABPC1, EWSR1, GRSF1, TRIM28, ATM, YWHAE, STAT3, CTNNB1, FMNL1, YWHAG, BAG3, SFN, APP, HNRNPA2B1, WASF1, HSP90AA1, PABPC5, CELF6, RNPS1, HNRNPH2, HNRNPA0,
LRRK2, VCAM1, PDE4D, EZR, SREK1, TRIB3, RBMY1A1, EIF4B, UBD, VARS1, DIDO1, RBM4, RBM8A, SIRT1, RAD23B, CDK2, MSN, RBM20, SRSF2, DIAPH1, RBM25, U2AF2, RBMY1E, RBM45, GSK3B,
PABPC4L, EVL, HSPA5, CSNK2A1
